GO term: BMP signaling pathway
Species: Bos taurus
Database: Gene Ontology annotations
Description: The series of molecular signals initiated by the binding of a member of the BMP (bone morphogenetic protein) family to a receptor on the surface of a target cell, and ending with the regulation of a downstream cellular process, e.g. transcription.
Identifier: GO:0030509
Synonyms: BMP signalling pathway; bone morphogenetic protein signaling pathway; bone morphogenetic protein signalling pathway
Parent terms: is a transforming growth factor beta receptor superfamily signaling pathway; part of cellular response to BMP stimulus
Aspect: biological process
Evidence codes: IBA biological aspect of ancestor; IEA electronic annotation; ISS sequence or structural similarity

Genes annotated directly (5):
- BMP4 (bone morphogenetic protein 4): involved in, IEA; ISS; IBA
- USP15 (ubiquitin specific peptidase 15): involved in, ISS
- ACVR2A (activin A receptor type 2A): involved in, ISS
- SCX (scleraxis bHLH transcription factor): involved in, ISS
- GDF6 (growth differentiation factor 6): involved in, ISS; IBA; IEA

Genes annotated directly: involved in, IBA; IEA (11):
BMPR2, SMAD1, ACVRL1, BMP10, BMP7, TMEM100, BMP5, SMAD5, GDF7, GDF5, GDF2

Genes annotated directly: involved in, IEA (15):
NFIA, NOG, SOSTDC1, HIVEP1, DDX5, BMPR1B, BMP6, MEGF8, MAPK3, SACK1G, TGFBR3, BMP2, SLC39A5, ATF2, CHRD

Genes annotated directly: involved in, IBA (11):
- ACVR1 (activin A receptor type 1)
- AMHR2 (anti-Mullerian hormone receptor type 2)
- BMP8A (bone morphogenetic protein 8a)
- BMP8B (bone morphogenetic protein 8b)
- BMPR1A (bone morphogenetic protein receptor type 1A)
- GDF3 (growth differentiation factor 3)
- HJV (hemojuvelin BMP co-receptor)
- LEFTY1 (left-right determination factor 1)
- RGMA (repulsive guidance molecule BMP co-receptor a)
- SMAD4 (SMAD family member 4)
- SMAD9 (SMAD family member 9)
